# Human gammaherpesvirus 8 ORF64 (gene: ORF64)

Organism: Homo sapiens
Source: Enrichr library Virus-Host PPI P-HIPSTer 2020
Set type: human proteins that interact, or are predicted to interact, with a virus or viral protein
Resource: http://phipster.org/

Genes (61):
ESR1, SQSTM1, FAF1, NEDD8, YWHAG, SDE2, BRCA1, UBL4B, SP1, MSN, GRB2, NUB1, UBTD2, MDM2, UBQLN3, YWHAZ, SRC, TARS1, USP48, ZFAND4, BAG6, SUMO4, ISG15, BAG3, YY1,
SFN, EP300, PTK2B, ANKUB1, UBA52, UBQLNL, SUMO2, SUMO3, HERPUD2, UBQLN1, RAD23A, VHL, UBQLN2, STAT3, RPS27A, YWHAB, EZR, ATM, TP53, CBX5, CTNNB1, DDI1, YWHAE, UBB, TERF1,
RAD23B, YWHAQ, UHRF1, TMUB2, UBTD1, SUMO1, UBC, PTK2, APP, YWHAH, TERF2
